Organism: Homo sapiens
Source: PTMsigDB
Category: kinase substrate sites curated by PhosphoSitePlus

Substrates and sites (70):
- ABL1 (ABL proto-oncogene 1, non-receptor tyrosine kinase): Y393; Y128; Y226; Y115; Y215; Y70; Y139; Y172; Y185
- ADD2 (adducin 2): Y489
- AGAP2 (ArfGAP with GTPase domain, ankyrin repeat and PH domain 2): Y682; Y774
- APP (amyloid beta precursor protein): Y757
- ARHGAP33 (Rho GTPase activating protein 33): Y406
- BCR (BCR activator of RhoGEF and GTPase): Y177
- BSG (basigin (Ok blood group)): Y140; Y183
- CAV1 (caveolin 1): Y14
- CBL (Cbl proto-oncogene): Y774; Y700; Y731
- CD226 (CD226 molecule): Y322
- CD300LB (CD300 molecule like family member b): Y188
- CD300LF (CD300 molecule like family member f): Y263; Y236
- CD3E (CD3 epsilon subunit of T-cell receptor complex): Y199; Y188
- CD5 (CD5 molecule): Y453; Y487
- CHN2 (chimerin 2): Y21
- CLIC5 (CLIC family member 5): Y33
- CRMP1 (collapsin response mediator protein 1): Y504
- CTTN (cortactin): Y470; Y446; Y486; Y421; Y453
- DCBLD2 (discoidin, CUB and LCCL domain containing 2): Y750; Y715; Y565; S657; Y569; Y655; Y649; Y621; Y732; Y677; S618; Y666; Y663
- DLG4 (discs large MAGUK scaffold protein 4): Y523
- ERBB2 (erb-b2 receptor tyrosine kinase 2): Y877
- FCGR2A (Fc gamma receptor IIa): Y288
- FCGR2B (Fc gamma receptor IIb): Y292
- FLOT1 (flotillin 1): Y160
- FLOT2 (flotillin 2): Y163
- FUS (FUS DNA/RNA binding protein): Y526
- FYB1 (FYN binding protein 1): Y651; Y625; Y571; Y771; Y559; Y595; Y755; Y757; Y780
- FYN (FYN proto-oncogene, Src family tyrosine kinase): Y28; Y39; Y214; Y213; Y420; Y30; Y185
- GRB10 (growth factor receptor bound protein 10): Y67
- GRIN2A (glutamate ionotropic receptor NMDA type subunit 2A): Y1118; Y1246; Y1105; Y1267; Y943; Y1325; Y1187
- IFITM3 (interferon induced transmembrane protein 3): Y20
- IKBKG (inhibitor of nuclear factor kappa B kinase regulatory subunit gamma): Y374
- ITCH (itchy E3 ubiquitin protein ligase): Y420
- ITPR1 (inositol 1,4,5-trisphosphate receptor type 1): Y353
- JUP (junction plakoglobin): Y133; Y550
- MAP2 (microtubule associated protein 2): Y67; Y50; Y67
- MAPK14 (mitogen-activated protein kinase 14): Y323
- MAPT (microtubule associated protein tau): Y18
- NFE2L2 (NFE2 like bZIP transcription factor 2): Y576
- NMT1 (N-myristoyltransferase 1): Y180
- NOX4 (NADPH oxidase 4): Y566
- P84243: S10
- PAG1 (phosphoprotein membrane anchor with glycosphingolipid microdomains 1): Y317
- PECAM1 (platelet and endothelial cell adhesion molecule 1): Y690; Y713
- PGD (phosphogluconate dehydrogenase): Y481
- PLCG2 (phospholipase C gamma 2): Y753; Y759
- PLEKHG1 (pleckstrin homology and RhoGEF domain containing G1): Y661; Y742
- PLXNA1 (plexin A1): Y1679; Y1608
- PLXNA2 (plexin A2): Y1677; Y1605
- PRC1 (protein regulator of cytokinesis 1): Y464
- PRKAA2 (protein kinase AMP-activated catalytic subunit alpha 2): Y436
- PRKACA (protein kinase cAMP-activated catalytic subunit alpha): Y70
- PROM1 (prominin 1): Y828; Y852
- PTGS2 (prostaglandin-endoperoxide synthase 2): Y446
- PTPN11 (protein tyrosine phosphatase non-receptor type 11): Y542
- PTPRJ (protein tyrosine phosphatase receptor type J): Y1320; Y1311
- PTPRT (protein tyrosine phosphatase receptor type T): Y915; Y1030
- PXN (paxillin): Y118
- RPS6KA3 (ribosomal protein S6 kinase A3): Y483; Y707; Y529; Y580; Y470; Y644; Y488
- RTN4 (reticulon 4): Y694
- SCN5A (sodium voltage-gated channel alpha subunit 5): Y1494; Y1495
- SCN9A (sodium voltage-gated channel alpha subunit 9): Y1482; Y1481
- SIGLEC10 (sialic acid binding Ig like lectin 10): Y667
- SKAP1 (src kinase associated phosphoprotein 1): Y232; Y295; Y298
- SLAMF1 (signaling lymphocytic activation molecule family member 1): Y281; Y307; Y327
- SNCA (synuclein alpha): Y125
- STAM2 (signal transducing adaptor molecule 2): Y371; Y291; Y374
- STAT3 (signal transducer and activator of transcription 3): Y705
- TGFB1I1 (transforming growth factor beta 1 induced transcript 1): Y60
- TIGIT (T cell immunoreceptor with Ig and ITIM domains): Y225

Kinase: Fyn/FYN
